Organism: Homo sapiens
Source: miEAA, MNDR precursor

microRNAs (404):
hsa-let-7e, hsa-let-7g, hsa-let-7i, hsa-mir-100, hsa-mir-106a, hsa-mir-106b, hsa-mir-107, hsa-mir-10a, hsa-mir-10b, hsa-mir-1179, hsa-mir-1180, hsa-mir-1181, hsa-mir-1183, hsa-mir-1202, hsa-mir-1207, hsa-mir-122, hsa-mir-1224, hsa-mir-1227, hsa-mir-1228, hsa-mir-1229, hsa-mir-1231, hsa-mir-1234, hsa-mir-1236, hsa-mir-1245a, hsa-mir-1245b,
hsa-mir-1246, hsa-mir-1247, hsa-mir-1249, hsa-mir-1256, hsa-mir-1258, hsa-mir-125a, hsa-mir-126, hsa-mir-1260a, hsa-mir-1266, hsa-mir-127, hsa-mir-1271, hsa-mir-1273c, hsa-mir-1275, hsa-mir-1286, hsa-mir-1287, hsa-mir-1290, hsa-mir-1293, hsa-mir-1296, hsa-mir-1297, hsa-mir-1299, hsa-mir-1301, hsa-mir-1303, hsa-mir-1305, hsa-mir-130b, hsa-mir-132,
hsa-mir-1322, hsa-mir-1323, hsa-mir-133b, hsa-mir-134, hsa-mir-135b, hsa-mir-136, hsa-mir-137, hsa-mir-139, hsa-mir-140, hsa-mir-141, hsa-mir-142, hsa-mir-143, hsa-mir-144, hsa-mir-145, hsa-mir-1469, hsa-mir-146a, hsa-mir-146b, hsa-mir-1471, hsa-mir-147a, hsa-mir-147b, hsa-mir-148a, hsa-mir-148b, hsa-mir-149, hsa-mir-150, hsa-mir-151a,
hsa-mir-151b, hsa-mir-152, hsa-mir-154, hsa-mir-155, hsa-mir-15a, hsa-mir-15b, hsa-mir-17, hsa-mir-181c, hsa-mir-181d, hsa-mir-182, hsa-mir-1827, hsa-mir-183, hsa-mir-184, hsa-mir-185, hsa-mir-186, hsa-mir-187, hsa-mir-188, hsa-mir-18a, hsa-mir-18b, hsa-mir-1909, hsa-mir-190a, hsa-mir-190b, hsa-mir-191, hsa-mir-1915, hsa-mir-192,
hsa-mir-193a, hsa-mir-193b, hsa-mir-196b, hsa-mir-197, hsa-mir-198, hsa-mir-199b, hsa-mir-19a, hsa-mir-200a, hsa-mir-200c, hsa-mir-202, hsa-mir-204, hsa-mir-205, hsa-mir-206, hsa-mir-208a, hsa-mir-208b, hsa-mir-20a, hsa-mir-20b, hsa-mir-21, hsa-mir-211, hsa-mir-2110, hsa-mir-212, hsa-mir-214, hsa-mir-215, hsa-mir-216a, hsa-mir-216b,
hsa-mir-217, hsa-mir-22, hsa-mir-221, hsa-mir-222, hsa-mir-223, hsa-mir-224, hsa-mir-2355, hsa-mir-23a, hsa-mir-23b, hsa-mir-25, hsa-mir-26b, hsa-mir-27a, hsa-mir-27b, hsa-mir-28, hsa-mir-2861, hsa-mir-296, hsa-mir-297, hsa-mir-298, hsa-mir-299, hsa-mir-29a, hsa-mir-29c, hsa-mir-300, hsa-mir-301a, hsa-mir-301b, hsa-mir-302a,
hsa-mir-302b, hsa-mir-302c, hsa-mir-302d, hsa-mir-302e, hsa-mir-302f, hsa-mir-30a, hsa-mir-30b, hsa-mir-30d, hsa-mir-30e, hsa-mir-31, hsa-mir-3148, hsa-mir-3151, hsa-mir-3163, hsa-mir-3186, hsa-mir-3196, hsa-mir-32, hsa-mir-320a, hsa-mir-320e, hsa-mir-323a, hsa-mir-323b, hsa-mir-324, hsa-mir-325, hsa-mir-326, hsa-mir-328, hsa-mir-330,
hsa-mir-331, hsa-mir-335, hsa-mir-337, hsa-mir-338, hsa-mir-339, hsa-mir-33a, hsa-mir-33b, hsa-mir-340, hsa-mir-342, hsa-mir-345, hsa-mir-346, hsa-mir-34a, hsa-mir-34b, hsa-mir-34c, hsa-mir-361, hsa-mir-362, hsa-mir-363, hsa-mir-365a, hsa-mir-365b, hsa-mir-367, hsa-mir-369, hsa-mir-370, hsa-mir-371a, hsa-mir-372, hsa-mir-373,
hsa-mir-374a, hsa-mir-374b, hsa-mir-376b, hsa-mir-376c, hsa-mir-377, hsa-mir-378a, hsa-mir-378b, hsa-mir-378c, hsa-mir-378e, hsa-mir-378f, hsa-mir-378g, hsa-mir-378h, hsa-mir-378i, hsa-mir-379, hsa-mir-381, hsa-mir-383, hsa-mir-384, hsa-mir-3940, hsa-mir-409, hsa-mir-410, hsa-mir-411, hsa-mir-421, hsa-mir-422a, hsa-mir-423, hsa-mir-424,
hsa-mir-425, hsa-mir-4257, hsa-mir-429, hsa-mir-4306, hsa-mir-431, hsa-mir-432, hsa-mir-433, hsa-mir-448, hsa-mir-449a, hsa-mir-449b, hsa-mir-449c, hsa-mir-450b, hsa-mir-451a, hsa-mir-451b, hsa-mir-452, hsa-mir-454, hsa-mir-455, hsa-mir-485, hsa-mir-487a, hsa-mir-487b, hsa-mir-488, hsa-mir-489, hsa-mir-490, hsa-mir-491, hsa-mir-492,
hsa-mir-493, hsa-mir-494, hsa-mir-495, hsa-mir-497, hsa-mir-498, hsa-mir-499a, hsa-mir-499b, hsa-mir-500a, hsa-mir-500b, hsa-mir-501, hsa-mir-502, hsa-mir-503, hsa-mir-504, hsa-mir-505, hsa-mir-506, hsa-mir-507, hsa-mir-508, hsa-mir-510, hsa-mir-511, hsa-mir-513b, hsa-mir-513c, hsa-mir-517a, hsa-mir-517c, hsa-mir-518b, hsa-mir-518c,
hsa-mir-518e, hsa-mir-518f, hsa-mir-519b, hsa-mir-519c, hsa-mir-519d, hsa-mir-519e, hsa-mir-520a, hsa-mir-520b, hsa-mir-520c, hsa-mir-520d, hsa-mir-520e, hsa-mir-520f, hsa-mir-520g, hsa-mir-520h, hsa-mir-522, hsa-mir-523, hsa-mir-524, hsa-mir-525, hsa-mir-526b, hsa-mir-527, hsa-mir-532, hsa-mir-539, hsa-mir-542, hsa-mir-544a, hsa-mir-544b,
hsa-mir-545, hsa-mir-548b, hsa-mir-548c, hsa-mir-551a, hsa-mir-552, hsa-mir-557, hsa-mir-561, hsa-mir-564, hsa-mir-567, hsa-mir-569, hsa-mir-570, hsa-mir-571, hsa-mir-572, hsa-mir-574, hsa-mir-575, hsa-mir-577, hsa-mir-582, hsa-mir-583, hsa-mir-584, hsa-mir-589, hsa-mir-590, hsa-mir-591, hsa-mir-592, hsa-mir-593, hsa-mir-595,
hsa-mir-596, hsa-mir-598, hsa-mir-599, hsa-mir-600, hsa-mir-601, hsa-mir-602, hsa-mir-603, hsa-mir-605, hsa-mir-608, hsa-mir-610, hsa-mir-611, hsa-mir-612, hsa-mir-614, hsa-mir-615, hsa-mir-616, hsa-mir-617, hsa-mir-619, hsa-mir-621, hsa-mir-622, hsa-mir-624, hsa-mir-625, hsa-mir-627, hsa-mir-628, hsa-mir-629, hsa-mir-630,
hsa-mir-632, hsa-mir-633, hsa-mir-635, hsa-mir-636, hsa-mir-637, hsa-mir-638, hsa-mir-640, hsa-mir-641, hsa-mir-642a, hsa-mir-642b, hsa-mir-646, hsa-mir-647, hsa-mir-648, hsa-mir-650, hsa-mir-652, hsa-mir-654, hsa-mir-655, hsa-mir-657, hsa-mir-658, hsa-mir-659, hsa-mir-660, hsa-mir-661, hsa-mir-662, hsa-mir-663a, hsa-mir-663b,
hsa-mir-668, hsa-mir-671, hsa-mir-675, hsa-mir-708, hsa-mir-711, hsa-mir-718, hsa-mir-744, hsa-mir-758, hsa-mir-760, hsa-mir-765, hsa-mir-766, hsa-mir-767, hsa-mir-769, hsa-mir-873, hsa-mir-874, hsa-mir-885, hsa-mir-922, hsa-mir-92b, hsa-mir-93, hsa-mir-933, hsa-mir-935, hsa-mir-938, hsa-mir-942, hsa-mir-944, hsa-mir-95,
hsa-mir-96, hsa-mir-98, hsa-mir-99a, hsa-mir-99b

microRNA set: Adrenocortical adenoma
